# AADN04017384.1

Organism: Gallus gallus
Source: miEAA, miRBase Chromosomes precursor

microRNAs (1):
- gga-mir-1623
